Synaptic term: regulation of translation at presynapse, modulating synaptic transmission
Species: Homo sapiens
Database: SynGO expert annotations, shown on human orthologs
Identifier: GO:0099577
Parent terms: under regulation of translation at synapse, modulating synaptic transmission

Genes annotated directly (2):
- EIF4EBP1 (eukaryotic translation initiation factor 4E binding protein 1): (Intact tissue, Genetic transformation, Electrophysiology) PMID 27525480
- FMR1 (fragile X messenger ribonucleoprotein 1): (Cultured neurons, Non-neuronal tissue, RNAi / shRNA, Over-expression, Confocal, Optical physiology) PMID 24709664
